Organism: Mus musculus
Source: Alliance of Genome Resources curated wild-type expression
Aspect: anatomical structure

Genes expressed here (1):
- Runx1 (runt related transcription factor 1): (TS28, knock-in reporter) PMID:23532528

Structure: eyelash
Identifier: EMAPA:36880
Parent terms: is a hair; part of eyelid
